Organism: Canis lupus familiaris
Source: Gene Ontology annotations
Aspect: molecular function
Evidence codes: IEA electronic annotation

Genes annotated directly (1):
- RRM1: enables, IEA

Further genes annotated to more specific terms (2):
RRM2, RRM2B

GO term: ribonucleoside-diphosphate reductase activity
Catalysis of the formation of 2'-deoxyribonucleoside diphosphate from ribonucleoside diphosphate, using either thioredoxin disulfide or glutaredoxin disulfide as an acceptor.
Identifier: GO:0061731
Synonyms: ribonucleoside 5'-diphosphate reductase activity; ribonucleotide diphosphate reductase activity
Parent terms: is a oxidoreductase activity, acting on CH or CH2 groups, disulfide as acceptor
Child terms with annotated genes: ribonucleoside-diphosphate reductase activity, thioredoxin disulfide as acceptor (3); ribonucleoside-diphosphate reductase activity, glutaredoxin disulfide as acceptor (1)
